Organism: Candida parapsilosis CDC317
Source: Gene Ontology annotations
Aspect: biological process
Evidence codes: IEA electronic annotation

Genes annotated directly (1):
- AAF1 (C2H2-type transcription factor AAF1): acts upstream of or within, IEA

GO term: xenobiotic metabolic process
The chemical reactions and pathways involving a xenobiotic compound, a compound foreign to the organism exposed to it. It may be synthesized by another organism (like ampicilin) or it can be a synthetic chemical.
Identifier: GO:0006805
Synonyms: xenobiotic metabolism
Parent terms: is a metabolic process; part of cellular response to xenobiotic stimulus
